Mesenchymal cell, Bone marrow
Mus musculus, CellMarker 2.0

Cell Ontology: CL:0008019
Papers: Single cell transcriptomics identifies a unique adipose lineage cell population that regulates bone marrow environment. eLife 2020 (PMID 32286228) | Type-I collagen produced by distinct fibroblast lineages reveals specific function during embryogenesis and Osteogenesis Imperfecta. Nature communications 2021 (PMID 34893625)
Tissue: Bone marrow
Condition: normal

Marker genes (11):
- Cdh2 (cadherin 2): experiment (PMID 32286228)
- Bmpr2 (bone morphogenetic protein receptor type 2): experiment (PMID 32286228)
- Bmpr1a (bone morphogenetic protein receptor, type 1A): experiment (PMID 32286228)
- Pdgfrb (platelet derived growth factor receptor, beta polypeptide): experiment (PMID 32286228)
- Prrx1 (paired related homeobox 1): experiment (PMID 32286228)
- Ibsp (integrin binding sialoprotein): experiment (PMID 32286228)
- Alpl (alkaline phosphatase, liver/bone/kidney): experiment (PMID 32286228)
- Col1a1 (collagen, type I, alpha 1): experiment (PMID 32286228)
- Fap (fibroblast activation protein): experiment (PMID 34893625)
- Pdgfra (platelet derived growth factor receptor, alpha polypeptide): experiment (PMID 32286228)
- Prrx2 (paired related homeobox 2): experiment (PMID 32286228)
